Gene list: intermediate stratum of r5BI
Species: Mus musculus (genes given as human orthologs)
Database: Harmonizome dataset Allen Brain Atlas Adult Mouse Brain Tissue Gene Expression Profiles
Set type: tissue
Association: gene-tissue associations by differential expression of gene across tissues
Measurement: gene expression by in situ hybridization

High expression (642):
TOM1L2, CALHM4, PLXNA3, TGFB1I1, TLL1, TBXAS1, PILRB, NEUROD4, ACADM, CLCN2, MRPL35, TMPRSS12, NODAL, REL, PKMYT1, DCP1B, RHAG, RHOJ, USP39, PLAC8, ALDH1A3, FAM228B, FANCD2OS, ZNF18, TARM1,
ATP8B1, MTRFR, COQ7, INTS4, TMED1, SAP30L, CFAP107, NAPSA, BCL2, BLMH, PLD1, ZNF780A, ZFP3, SLC38A4, SNRPD3, AKAP7, GSTM1, COA4, PHYKPL, USP49, TGM5, CHAF1A, IFNK, ACBD3, LIN9,
WEE1, GRK4, CCDC8, SKP2, TNFRSF14, GPR37, TRIM8, GALC, DIP2C, ZSCAN29, PRSS22, ADAMDEC1, RFXANK, SLC16A12, PGGHG, ZCWPW1, SORD, TM2D2, PTK6, MID1, CAPZA3, BPIFB1, KRT16, PTCD2, SYCE2,
DOCK5, YES1, LRRC8C, H1-2, METTL21C, KPLCE, IL22RA1, SRP54, ELAPOR2, FNDC8, TYW3, BRCA2, TBX15, ADAMTSL4, APOBR, P4HTM, GZF1, NDUFAF2, ZNF112, MOSPD3, MB, BCL2L1, TMTC3, GLB1, PRKDC,
NMRK1, TM7SF2, ELP3, RAMAC, CLRN3, GKAP1, PRODH2, TAOK2, BBC3, NBEAL2, MINDY1, CPAP, AGR2, CRYGS, PPIP5K2, ARHGEF1, SNN, EID3, SIGLEC8, POLG, ARMCX5, TRAF3, ALX1, KCNA3, SEPTIN4,
BMP8A, CSGALNACT2, BTD, CSRP3, DAZAP2, THRSP, MRPL22, KAT5, TBC1D2B, WNT4, SLIRP, RNF222, PCDHA2, RIGI, SEZ6L2, LEMD3, SPRTN, RP1, CUL4A, TMEM207, MICALL2, TSKU, CAND2, DYNLT3, TUBE1,
PARD6B, ISCA2, TC2N, UCP3, IFNG, RAB30, PRSS42P, APOB, PYCR2, ZSCAN30, TMEM127, TTF2, NSRP1, PYCR3, QPRT, CAPN15, BCAS3, CLPX, MBNL1, DCK, GTF2E1, HSPG2, DENND2C, STYXL2, GGCT,
ZBTB41, AGAP3, C16orf86, YARS1, KIF12, CSTA, SPRYD4, XK, TONSL, ZNF665, TADA2B, DNAJC9, TJP3, PRDM11, TFAP2D, GALNTL5, CATSPER2, FBXO17, G6PC3, PDCD2, INCENP, ARHGAP44, CEP162, BBS5, IMPG1,
ADAMTSL2, USP20, MUS81, PHOSPHO2, BEND3, DENND5A, CDC50B, SMG8, LYNX1, FBXL15, ZNF398, CHRNA1, PGCKA1, CPXM1, CRYBG2, RBBP5, GPHA2, RNF224, MYH14, ELAVL1, MAGEB18, DDX21, ZCCHC17, NDUFAB1, SLC35B3,
YPEL5, NDUFAF5, MYO3B, RPP40, TRAF7, ATP7B, CPEB2, ACTR5, IGHMBP2, DIP2B, LCORL, IFT122, CPTP, SLC25A33, CYP2S1, FEZ1, DPM2, CYTL1, PNPO, ZSWIM7, CYP7A1, PLLP, RAMP2, NOX3, NUDT21,
TRMT10B, DCAF8, TTC9C, ERMP1, HMX1, SLC35A3, CYP4F2, DIS3L, RUVBL1, TFE3, WDR35, PHOX2A, PKD2L1, TEX36, ZNF174, AKAP10, MOB2, MGAT4B, ATP5MJ, COG6, SUFU, ATP2A2, HSPA4L, SLC39A13, SUPT16H,
PCDHAC1, XTBD1, ZBTB1, ASPG, STAT1, SPTSSA, EFCAB11, PPY, ANKRD28, FBXL7, RTN4IP1, CRYAB, PCDHGA3, PLAC8L1, GGT6, PSMD13, MCM8, TMEM165, TBX21, LRRC49, DISP1, RABEP2, ABHD10, INCA1, CS,
PLAAT5, SAMD15, BARX2, PSMA7, PDZD7, EMC4, NR4A2, FBXO3, MAP1LC3B, AP1G1, ORC3, PEX16, PHAX, NHLH1, TTBK1, ADTRP, SLC25A42, SACK1D, CHM, STK3, USP33, SCAPER, PIK3C2B, AGTR2, VSTM4,
PLEKHG3, ABHD17A, TRAPPC3, KDM5D, TMEM17, CFAP299, MKRN3, PAQR4, ANGPT4, MAP2K6, OR52B2, AGR3, TMEM192, TTC38, HPF1, PLSCR5, CHCHD1, MDH1B, TMEM147, MRGPRF, S1PR4, VSIG1, CFTR, APCS, FFAR4,
GBP2, PBRM1, BRAT1, HELZ, NUS1, PRRX1, FSHB, RIC3, NCKIPSD, POLR2A, OASL, SMC6, TMEM87A, CEP192, MRPL9, WDR89, NR1D2, ZFP30, BCL10, ATP5MG, SCN7A, HS6ST2, SOX13, EPPK1, FAM170B,
REG1A, PIK3CA, YTHDC2, UFC1, PSMA6, TYSND1, IARS2, PCBD2, ONECUT2, ERVFRD-1, SPN, SPDL1, CD164L2, ARMCX6, ACTB, NSUN4, SLC25A17, NUDT18, LRRC69, STXBP1, TBATA, CLEC4D, GLRX3, KLF6, WNT7B,
HMOX1, ZNF622, OSGEPL1, PCDHB1, ORAI1, CCDC125, EPG5, STX18, SPATA32, MARCHF10, PLET1, KRT73, SCN10A, TEX30, JAM3, CTRC, UROD, C10orf88, ZYX, RNF128, TRIM36, ZNF275, TXNRD1, HOGA1, HHATL,
GRHL2, EVX1, NPHS1, FAF2, CLDN12, ADAM23, IL4, ANKRD34A, ZNHIT6, MUL1, GRHPR, MSGN1, ALKBH2, ELAC2, MRPL37, SALL1, LYPD6B, YIF1A, STK38L, SPACA3, MYBPHL, IFT22, SLC25A5, TFRC, DSC2,
CABP4, REEP5, SRP68, DMBT1, PSMD5, TTC1, NIPA1, RTN2, PLBD2, TAF7L, SHCBP1, GPALPP1, POLR3G, ALOXE3, CRBN, NEK9, INHBB, RNF13, KRT71, FAM81B, SLC1A7, S100A16, TPX2, GTF3C6, HAS3,
COPZ2, KIN, DMAC2, CREBL2, TMEM62, CD72, ADPRM, PRKAA1, SH3BGRL, C17orf67, CCDC89, SCARB2, OCM, SLC7A13, AQP11, UTP14C, UBE2J1, SGO1, NKPD1, A1BG, SLC36A1, PHB1, AKT1S1, CCDC18, LMOD2,
WDR20, BCAT2, NKRF, POC5, ZC2HC1B, CEBPG, PLP1, ZNF597, MFSD12, HDHD2, ADAMTS17, SLC2A6, C9orf43, GLUL, NACC1, AICDA, PRDM5, BCAR1, KBTBD3, SLC6A9, TTC21B, NT5C3A, FRMD4B, KCNA2, FBXO33,
DAND5, RANBP1, PSAPL1, SUN3, BIN1, MTIF3, WDR12, CHEK1, LCN9, GTSE1, DDX27, OPTN, DDX47, HMCES, ZDHHC12, ERCC5, TBL1XR1, TRIM14, GAB1, SRPRB, C9orf72, FGGY, ANKLE1, FCF1, NUDT15,
USP50, C16orf78, GPR119, PGM3, PRSS38, PRRG4, AARD, DNTTIP2, OR10V1, FANCA, ZNF276, PPCS, RNASEH2C, ZFYVE9, ZNF503, TMEM143, SAMD11, PIGZ, RPUSD4, TMEM45A, CCDC137, GANC, GSX2, PSME3IP1, TSTD1,
COG5, NAF1, DSE, NDST2, XRRA1, RNF6, CACTIN, LRRC27, STEAP4, CC2D1B, ZNF605, NCF4, TLX2, HAPLN1, FOXJ3, MTF2, TCEA3, SMU1, KIF20A, ERI1, SLC7A1, ZC3HC1, DCUN1D1, PNKP, CA2,
EIF5, ERICH3, RIDA, ATP5IF1, KCNH8, COX7B, TEX12, FAM216B, PTPRT, ASB13, ADAMTS7, TMEM260, TEDC1, MIA3, HSPA9, POFUT2, UCK2, APLP1, ENPP4, MYBL2, COX14, INA, CHRNA7, SLC16A9, C14orf119,
PARPBP, DACH2, PCTP, TMEM250, SLC25A3, NECAP1, PIK3R4, CD83, SPRR1A, GARIN5A, ST8SIA4, KCNK9, CCDC124, BMPR2, CCDC116, TMEM201, HGH1

Low expression (554):
OR4E2, ZBTB37, ITGAL, CYRIA, FRMD6, OR8I2, DSC3, ZNF467, OR51B6, MUC15, HES5, PCK1, ALOX12B, MGST2, SEC61A1, GKN2, TOM1L1, SCN3A, PLXNC1, BMP2K, PFKFB4, MESP1, RGR, SHISA5, SAXO2,
MATCAP1, GAL3ST3, ATP7A, TRAM1, ZMAT1, SLC66A1, TES, PRR3, TNFRSF18, ZER1, KIF4A, ARL13B, ANPEP, C3orf70, TMOD4, FRAT2, CPED1, SPAG8, PCDHGA10, TMEM100, CTDSP1, RDH5, MOV10, PTPN2, GRXCR1,
SERPINB9, FIRRM, ACTRT2, ACBD7, ZSWIM8, RS1, DLC1, CD68, MIMS2, EFCAB9, TCP11L2, SPATA46, FIZ1, SRGAP1, ZNF613, PHF8, NOC4L, TMEM202, RORB, PER2, COL7A1, OPN4, FAM107A, PLXNB2, ZNF22,
SLC22A6, IQCF5, POLR2D, ZNF706, CACNA1G, ID4, LY6D, OR2C1, TICAM2, PRKCG, PCDHGA9, CYP20A1, CCDC82, FREM1, SLC44A5, TAC1, TASOR, MMP14, MYO1H, SPIC, MAOA, PIK3R6, SDC3, KLK10, LPCAT3,
PPP1R17, GAL3ST2, EGFR, ABCA9, CAMK2A, CLK4, CCDC57, ELK3, PPP4R3B, SLC44A4, DRC5, BTBD9, SARS2, GALR3, NTN1, COMMD7, EYA1, NAT14, ST14, PCDHGA8, SNX24, FRMPD2, GPR26, DISP3, LOXL4,
CIC, PCDHGB5, NR3C1, ZIC1, FUBP1, DPPA2, PITX3, SKI, SLC25A38, SMARCAD1, CSN3, TMEM196, COCH, RSPH4A, MNMIP1, CNBP, METAP2, SAMD8, OR14J1, TNFRSF1A, FKBP10, OR10P1, ZNF287, IL17RA, BICDL2,
CNFN, RIPOR2, SLC4A5, DOCK4, BRD9, GPR39, RIMS4, CATSPERD, SLC22A3, CYB561, AKR1C4, HMGN1, DDX5, PCDHGB3, B2M, HOXA3, SAXO6, GUF1, THBD, SLC7A11, CDIN1, SASH1, DSCAML1, ARMC3, TTYH1,
SP110, FYRD1, RELN, TNIK, POPDC1, TRRAP, CD300A, APH1B, ICOS, NPY1R, TSGA10IP, POFUT3, RFC5, FAM131A, SND1, LINGO3, SMARCA1, KLF5, ALPK1, MTARC2, EGFL7, MMD, PTPRA, B3GNT2, PITX2,
TMEM121B, COL4A3, PCNX4, LYRM9, FOXG1, SLC46A3, IFT57, IL23A, HNRNPA2B1, CSPG4, STYK1, SAP18, MEI1, NUP88, KCNK18, ITM2C, TCAP, CEP295NL, SYNE2, TLR7, NUMBL, PDLIM5, JMJD6, TTPA, NDP,
STK32B, POP4, NCKAP1L, CELF2, SPIN4, XPA, TDRD6, ZMYM1, ZP1, MAN2C1, PKDREJ, GARIN5B, GRIK3, G2E3, E2F5, TRIM45, CCDC59, USP24, PLEK, FAAP20, S1PR3, ZNF43, SLC68A1, USP53, CDC42BPA,
PLXNA2, TMPRSS11E, ZNF408, FAM220A, SP4, DAB2, MPP7, FBXL3, MAP2K1, ATN1, DDR2, ZCCHC24, FHIP1B, SOX30, ERLIN2, PRDX6, CD200R1L, CHRDL1, POLE, CPNE2, PDZRN3, FXYD3, SLC17A9, BCCIP, LRRN2,
SLC38A11, ANKRD23, MGAT5B, TPD52, SDHAF2, TREX2, TXNL4B, DHTKD1, MED25, HS2ST1, TMEM229A, ETV5, SGMS2, OR1Q1, CA12, LPL, ZP2, FLI1, SKA2, ADGRF2P, RFC1, PHKA1, RADX, DCLK1, AREG,
SNAI2, GPD2, ARHGAP45, CTXN1, GLDC, CATSPERG, SEPTIN12, LRRC58, PCDHGB7, LUZP2, CDH15, SYNE1, PTPRZ1, CCDC17, UNK, SCRN1, ARHGEF19, CD38, PPM1M, C1QTNF3, GATA5, XRN2, CD2AP, RIMS3, RIC1,
ERBIN, CFAP141, PCSK5, SCUBE2, CALCRL, STRC, TCF4, VWA5B1, XRCC1, TMEM221, ATP4B, SLC37A1, H2AZ2, TUBAL3, NREP, GLIPR1L2, NNAT, USP46, THBS2, PCED1B, ARPC5L, FBXO6, KY, ARHGEF18, SEPTIN5,
OR7C2, ANO1, LUC7L3, HEY2, USP28, KCNMB1, RPL21, RASD2, F11R, POLK, ARNT, DNAAF3, SCARF1, UNC5D, CFAP44, DCLRE1A, WBP11, SLAMF6, AXIN2, KALRN, RNFT1, UNC45A, ZMYM4, HSF1, SLC31A2,
GPR146, TCEAL7, VPS45, TM9SF1, DIDO1, FGF2, HIC1, PLEKHA5, STXBP2, CD300LD, VASH1, CENPB, OR4D6, ZBTB17, NCKAP5, SUGP2, CDCA5, SUMO2, IL9R, SQOR, GLOD4, CDKL5, TREM2, NMI, ZNF76,
IGFBP5, ARGLU1, ZMYND11, GDF6, NR1I2, PDXP, QRFPR, RGS14, MPP3, KLRG2, MCUR1, NUP35, ASTN1, FFAR3, PRR29, ABLIM1, LONRF3, GNAI1, SLC52A2, PLEC, OIP5, PODNL1, MRAS, HOXC12, VSIR,
RIMS2, TSPEAR, UPK1A, SUZ12, PCDHA1, LGALS3, TMEM232, PCDHA4, MARCHF4, H2AC15, INTS13, CNNM4, SOBP, CDK5R1, ANKS4B, SLC6A13, SLC35D3, CNOT3, TTC36, BRD2, RRM2, MFAP3, NCAPH, SOX2, PCDHGA4,
CBLN1, CCN1, MOXD1, CCR10, PLAGL1, JMJD1C, CNOT8, RCN1, LDHA, KAT14, ZNF91, SSTR1, OPCML, COL8A2, ALPL, OR3A3, MPV17L, RPS27L, TXN2, ITGB2, IL17RE, TMEM263, IFITM3, TMEM91, GPR63,
PTGES3L, ITIH4, CLRN1, USP51, APOLD1, DPYS, FOXS1, NPTX2, POU2F2, SCUBE3, OR9Q1, MTG2, MVP, RTTN, MRI1, NPL, HS1BP3, AMOTL2, SLMAP, PQBP1, TINAGL1, PACS1, ATP6V0D2, PABPN1, UBTD1,
KIF11, ACR, MYBPH, ELMO2, CRHR2, XCR1, ARL15, KLHL6, ACOT2, DOCK8, LAMC1, TRPS1, ACADVL, SPRN, EMILIN1, KCTD13, HK2, MRO, THYN1, DKC1, LARP7, RAC2, P2RX7, GRIK5, MTCL1,
MFAP5, PRR15L, EDARADD, SEC14L2, MCOLN3, MGAT4C, RAB21, FAM180A, ENAM, HNRNPLL, CEP63, HPGD, TEP1, LUC7L2, PPT2, CDK2, MAP3K14, NECAB1, CLEC4A, LAMC3, PCDHGB2, ZNF729, ZFP37, C5orf52, SLC60A1,
NUDT13, KCTD16, PTPRO, NFKBIL1
